Organism: Homo sapiens
Source: miEAA, MNDR precursor

microRNAs (17):
hsa-mir-106a, hsa-mir-122, hsa-mir-133a-1, hsa-mir-143, hsa-mir-146b, hsa-mir-148a, hsa-mir-198, hsa-mir-200c, hsa-mir-203a, hsa-mir-205, hsa-mir-21, hsa-mir-34a, hsa-mir-34b, hsa-mir-34c, hsa-mir-423, hsa-mir-429, hsa-mir-625

microRNA set: Carcinoma esophageal
